Organism: Saccharomyces cerevisiae S288C
Source: Gene Ontology annotations
Aspect: molecular function
Evidence codes: IDA direct assay

Genes annotated directly (1):
- MUP1 (Mup1p): enables, IDA PMID:8893857

GO term: L-methionine secondary active transmembrane transporter activity
Enables the transfer of L-methionine from one side of a membrane to the other, up its concentration gradient. The transporter binds the solute and undergoes a series of conformational changes. Transport works equally well in either direction and is driven by a chemiosmotic source of energy. Secondary active transporters include symporters and antiporters.
Identifier: GO:0000102
Parent terms: is a neutral L-amino acid secondary active transmembrane transporter activity; is a L-methionine transmembrane transporter activity
